GO term: kanamycin kinase activity
Species: Pseudomonas aeruginosa PAO1
Database: Gene Ontology annotations
Description: Catalysis of the reaction: ATP + kanamycin = ADP + 2 H+ + kanamycin 3'-phosphate.
Identifier: GO:0008910
Parent terms: is a aminoglycoside phosphotransferase activity
Aspect: molecular function
Evidence codes: IEA electronic annotation

Genes annotated directly (1):
- aph (aminoglycoside 3-N-acetyltransferase): enables, IEA
